Organism: Bos taurus
Source: Gene Ontology annotations
Aspect: biological process
Evidence codes: IBA biological aspect of ancestor; IEA electronic annotation; ISS sequence or structural similarity

Genes annotated directly (5):
- CIDEA (cell death inducing DFFA like effector a): involved in, IEA
- CIDEB (cell death inducing DFFA like effector b): involved in, ISS; IBA; IEA
- CIDEC (cell death inducing DFFA like effector c): involved in, ISS; IBA; IEA
- LDAH: involved in, IEA
- PNPLA2 (patatin like phospholipase domain containing 2): acts upstream of negative effect, ISS

GO term: lipid droplet fusion
The process by which a single lipid droplet is created from the fusion of two or more lipid droplets.
Identifier: GO:0160077
Parent terms: is a lipid droplet organization; is a organelle fusion
